Disease: dentin caries
Species: Mus musculus
Database: Alliance of Genome Resources disease annotations
Identifier: DOID:10461
Synonyms: compound dental caries; dental caries extending into dentine
Parent terms: is a dental caries
Evidence codes: IEA electronic annotation

Associated genes (3):
- Camp (cathelicidin antimicrobial peptide): marker via orthology, IEA based on Camp (Rno)
- Fpr2 (formyl peptide receptor 2): marker via orthology, IEA based on Fpr2 (Rno)
- Fpr3 (formyl peptide receptor 3): marker via orthology, IEA based on Fpr2 (Rno)
